Relations of Homo sapiens RBBP8 in MSigDB transcription factor motif sets, through Pathway Commons

RBBP8 has its expression controlled by ATF2; ATF4; CREB1; E4F1; NRF1; PAX3; SP1.